Disease: Hemoglobinopathies
Species: Homo sapiens
Database: DisGeNET, all sources
UMLS: C0019045
Class: Disease or Syndrome

Score 0.3 or more (1):
- HBB (hemoglobin subunit beta)

Score 0.1 to 0.3 (4):
HBA1, HBA2, HBG1, HBG2

Score below 0.1, mostly text-mined (75):
KLF1 EPO HBD CD19 CSF3 FUT1 G6PD HP TRBV20OR9-2 VEGFA EIF2AK1 BCL11A UGT1A1 HAMP AADAC ABO ALAS2 AMH ANXA1 ABCC6 CD34 CD40 FLNA GSR GSTA1
GSTM1 GYPA GYPB GYPE HBZ HFE IFNA1 IFNA13 IL9 INSRR ITGA2B RPSA NFKB1 NT5E PAEP PAX3 POLA1 PGF MAPK1 PSMD7 SCD SCT SEA FBXW4 SLC4A1
SMARCB1 STAT3 TGFB1 TP53 VHL VWF HBFQTL2 CDR3 TP63 ARHGEF7 ARHGEF2 RABEPK LANCL1 PRMT5 SEPTIN9 EBNA1BP2 HUNK ASCC1 KIDINS220 EVA1C RHBDF1 ARMH1 RN7SL263P H3P28 H3P40
